spermatogenic failure 14
Homo sapiens, Rat Genome Database disease ontology annotations

A spermatogenic failure that is characterized by male infertility due to azoospermia with sperm maturation arrest in the spermatid stage that has material basis in mutation in the ZMYND15 gene on chromosome 17p13.

Identifier: DOID:0070179
Synonyms: SPGF14
Parent terms: is a autosomal recessive disease; is a spermatogenic failure; is a azoospermia
Evidence codes: IAGP association of genotype and phenotype

Genes annotated directly (1):
- ZMYND15 (zinc finger MYND-type containing 15): IAGP from ClinVar; IAGP from OMIM; IAGP from ClinVar PMID:25741868; 2 more
